# MP:0008809 increased spleen iron level

Organism: Mus musculus
Source: Enrichr library MGI Mammalian Phenotype 2017
Set type: genes associated with a phenotype

Genes (19):
Add2, Ank1, Cp, Fbxl5, Grk6, Hbb, Hbb-b1, Hfe, Hyal2, Kcnn4, Klf1, Nmnat3, Prkab1, Prkag1, Spic, Slc40a1, Tfr2, THUMPD3-AS1, Uros
